# Megacystis-Microcolon-Intestinal Hypoperistalsis Syndrome 3

Organism: Rattus norvegicus
Source: Rat Genome Database disease ontology annotations
Evidence codes: ISO sequence orthology

A rare congenital defect of visceral smooth muscle, primarily affecting females who present at birth with functional obstruction of the intestine, microcolon, dilation of the bladder, and secondary hydronephrosis. Caused by mutation in the LMOD1 gene on chromosome 1q32. (OMIM)

Genes annotated directly (1):
- Lmod1 (leiomodin 1): ISO from OMIM; ISO from ClinVar PMID:25741868

Identifier: DOID:9003331
Synonyms: MMIHS3
Parent terms: is a megacystis-microcolon-intestinal hypoperistalsis syndrome
